Organism: Homo sapiens
Source: Orphanet rare diseases and associated genes

Associated genes (1):
- GRB10 (growth factor receptor bound protein 10): candidate gene tested, PMID:31100449

Disease: Silver-Russell syndrome due to maternal uniparental disomy of chromosome 7
Identifier: ORPHA:96182
Parent terms: is a Silver-Russell syndrome; is a Maternal uniparental disomy syndrome
